Organism: Homo sapiens
Source: DGIdb

Targets (13):
- ALDH1A1 (aldehyde dehydrogenase 1 family member A1): DTC
- CBX1 (chromobox 1): DTC
- CYP1A2 (cytochrome P450 family 1 subfamily A member 2): DTC
- CYP2C19 (cytochrome P450 family 2 subfamily C member 19): DTC
- CYP2C9 (cytochrome P450 family 2 subfamily C member 9): DTC
- EHMT2 (euchromatic histone lysine methyltransferase 2): DTC
- HPGD (15-hydroxyprostaglandin dehydrogenase): DTC
- HSD17B10 (hydroxysteroid 17-beta dehydrogenase 10): DTC
- MTOR (mechanistic target of rapamycin kinase): DTC
- RELA (RELA proto-oncogene, NF-kB subunit): DTC
- RGS4 (regulator of G protein signaling 4): DTC
- THPO (thrombopoietin): DTC
- VDR (vitamin D receptor): DTC

Compound: PYRROLIDINE DITHIOCARBAMATE
